Compound: WAY-629547
Species: Homo sapiens
Database: Probes & Drugs

Targets (5):
- RAB9A (RAB9A, member RAS oncogene family): biochemical pActivity 5.4
- SMN1 (survival of motor neuron 1, telomeric): biochemical pActivity 5.05
- NPC1 (NPC intracellular cholesterol transporter 1): biochemical pActivity 5.5
- TDP1 (tyrosyl-DNA phosphodiesterase 1): biochemical pActivity 5.9
- FTL (ferritin light chain): biochemical pActivity 4.65
